# spondylosis

Organism: Rattus norvegicus
Source: Alliance of Genome Resources disease annotations
Evidence codes: IEA electronic annotation

A bone structure disease that involves degeneration between vertebra located in vertebral column.

Associated genes (1):
- Kl (Klotho): implicated via orthology, IEA based on KL (Hsa)

Further genes annotated to more specific terms (1):
Slc26a2

Identifier: DOID:2247
Synonyms: Spondylosis Deformans; spondylosis with myelopathy
Parent terms: is a spinal disease; is a bone structure disease
Child terms with annotated genes: spondylolysis (1)
